# Midi_443, allen brain

Organism: Homo sapiens
Source: Human Reference Atlas ASCT+B tables
Organ: allen brain
References: Siletti, Kimberly et al. 2022. "Transcriptomic diversity of cell types across the adult human brain." bioRxiv. https://doi.org/10.1101/2022.10.12.511898; https://doi.org/10.1101/2022.10.12.511898

Gene markers (4):
- LINC02552 (long independently transcribed non-coding RNA 2552)
- NPPC (natriuretic peptide C)
- OTX2-AS1 (OTX2 antisense RNA 1)
- VASH2 (vasohibin 2)

Located in: thalamus
